starch binding
Drosophila melanogaster, Gene Ontology annotations

Binding to starch.

Identifier: GO:2001070
Parent terms: is a polysaccharide binding
Aspect: molecular function
Evidence codes: IEA electronic annotation

Genes annotated directly: enables, IEA (5):
CG3942, CG9394, CG2818, CG18135, CG11619
